protein import into mitochondrial inner membrane (GO:0045039)
Caenorhabditis elegans, WormEnrichr library GO Biological Process AutoRIF

Set type: genes linked to the term through PubMed papers that mention both

Genes (11):
daf-28, ddp-1, exos-4.1, hsp-1, hsp-3, hsp-6, ins-22, slcr-46.3, tin-10, tin-9.1, tomm-7
